Organism: Homo sapiens
Source: Harmonizome dataset Phosphosite Textmining Biological Term Annotations
Set type: biological term
Association: protein-biological term associations by occurrence of biological term in abstracts of publications describing phosphosite on protein
Measurement: association by text-mining

Genes (242):
AXIN1, INCA1, JUN, MAP3K7, GPSM2, TERT, KIT, CCND1, DCLK1, SATB1, CHEK1, NCF1, KCNMA1, ETV1, PPP2CA, GPM6A, ATF7, GJA1, CREB1, STAR, BCL2L11, MYC, SFPQ, CRYAA, RARA,
APPL1, LEPR, FHIT, CEACAM1, ERBB2, NFKB2, GSK3A, ANXA1, H3-3B, MAPK7, PRKCD, CD28, ASIC3, MAPK8, SRF, STAT5A, EGFR, POLR2A, PLCG1, PRL, PTEN, FAS, PREX1, IRS1, SREBF1,
GRIN2B, H3C1, CTNNB1, STAT1, AKT1, SYN1, BRCA1, MTOR, RAF1, SIAH2, GMFG, CAVIN1, NEU3, NOS3, ILF3, DLG1, ATF2, DLX5, HSF1, EPB41, PRKAA1, CRYAB, ZNHIT1, GRIA4, RELA,
SP1, PAK1, SRSF1, EZR, SRC, BCL2, SLAMF1, MAPK3, IL2RB, STAT4, TP63, CABS1, CAMK4, RGS19, SH3RF1, CYTH1, TCF7L2, PEAR1, PPP1R12A, TAB1, ACTN1, MYB, CDCP1, LIPE, MITF,
CNGA1, CSF1R, RAB11FIP2, MAPT, CASP1, POU5F1, RPS6KB1, CDK1, LCP2, STAT2, LYN, EFNB1, MXD1, RHO, SIK1, SHC1, DAXX, FOXO3, RPS6KA1, MPIG6B, MYL12B, EPOR, TP73, PRKCZ, ESR1,
EIF4EBP1, PTK2, CSNK1E, PLCB3, NFKBIA, PKD2, MOB1B, CASP6, SYK, PRKD1, IRAK1, EIF2S1, CNGB1, LRP1, TP53, PFKFB3, FOXO4, LEF1, CEBPB, TWIST1, ID1, CDK2, GTF2I, FOS, CRTC2,
IRF3, EEF2, NR3C1, KARS1, MDM2, SYN2, EPRS1, CUL5, MAPK14, STAP2, PDGFRB, SOX9, PAX6, ACE, EIF4E, PTPN6, FOXK2, CALD1, HAND1, KCNE3, DYNLL1, RMDN3, PPP1R14A, SYN3, E2F1,
ESR2, STAT3, RPS3, H2AX, ECE1, RALB, AQP2, GCM1, LY6G6F, STK11, ELK1, CDKN1B, NFE2L2, ERN1, MKNK1, THOP1, NTRK1, KRT8, MAF, HSF4, PGR, TACC3, BAD, RXRA, FOXO1,
BMX, ELAVL1, CACNA1C, VASP, CORO1B, GSK3B, OLIG2, DAB2, EPHA4, CXCR4, MAP2K1, JAK1, LAT, MAPK1, H3-3A, WASL, ZBTB4, KCNK2, CBL, LRP6, CAMK2A, KDR, RB1, TNIK, CAV2,
CHEK2, RASGRP1, ICOS, CSNK2B, MAF1, AURKA, PDPK1, MAP4K1, RPTOR, MAP2K4, NOXA1, TNP2, SMAD2, NCOA3, TLR3, PKN1, WWOX

Gene list: reverse-transcriptase-polymerase-chain-reaction
